Set: adb 77down
Species: Homo sapiens
Database: Enrichr library Enrichr Users Contributed Lists 2020
Set type: gene lists contributed by users
Resource: https://maayanlab.cloud/Enrichr

Genes (60):
- AFP (alpha fetoprotein)
- AGT (angiotensinogen)
- AHSG (alpha 2-HS glycoprotein)
- ALB (albumin)
- AMBP (alpha-1-microglobulin/bikunin precursor)
- APOA1 (apolipoprotein A1)
- APOA2 (apolipoprotein A2)
- APOB (apolipoprotein B)
- APOH (apolipoprotein H)
- CP (ceruloplasmin)
- CXCR4 (C-X-C motif chemokine receptor 4)
- DPPA4 (developmental pluripotency associated 4)
- FGA (fibrinogen alpha chain)
- FSD2 (fibronectin type III and SPRY domain containing 2)
- GATA2 (GATA binding protein 2)
- HBA1 (hemoglobin subunit alpha 1)
- HBA2 (hemoglobin subunit alpha 2)
- HBE1 (hemoglobin subunit epsilon 1)
- HBZ (hemoglobin subunit zeta)
- IGFBP1 (insulin like growth factor binding protein 1)
- IGKC (immunoglobulin kappa constant)
- IGLC2 (immunoglobulin lambda constant 2)
- IGLC3 (immunoglobulin lambda constant 3 (Kern-Oz+ marker))
- IGLC6 (immunoglobulin lambda constant 6)
- IGSF1 (immunoglobulin superfamily member 1)
- ITIH2 (inter-alpha-trypsin inhibitor heavy chain 2)
- ITIH3 (inter-alpha-trypsin inhibitor heavy chain 3)
- JCHAIN (joining chain of multimeric IgA and IgM)
- LCE3A (late cornified envelope 3A)
- LCE3B (late cornified envelope 3B)
- LCE3C (late cornified envelope 3C)
- LCE3D (late cornified envelope 3D)
- LCE3E (late cornified envelope 3E)
- LYZ (lysozyme)
- MZB1 (marginal zone B and B1 cell specific protein)
- ORM1 (orosomucoid 1)
- ORM2 (orosomucoid 2)
- PPAN (peter pan homolog)
- PPAN-P2RY11 (PPAN-P2RY11 readthrough)
- PRSS1 (serine protease 1)
- PRSS2 (serine protease 2)
- PRSS3 (serine protease 3)
- PRSS3P2 (PRSS3 pseudogene 2)
- RAB39B (RAB39B, member RAS oncogene family)
- RELN (reelin)
- RHAG (Rh associated glycoprotein)
- SERPINA1 (serpin family A member 1)
- SERPIND1 (serpin family D member 1)
- SLAMF9 (SLAM family member 9)
- SLC14A2 (solute carrier family 14 member 2)
- SPP1 (secreted phosphoprotein 1)
- TF (transferrin)
- TFF1 (trefoil factor 1)
- TLR9 (toll like receptor 9)
- TNFSF12 (TNF superfamily member 12)
- TNFSF12-TNFSF13 (TNFSF12-TNFSF13 readthrough)
- UGT1A10 (UDP glucuronosyltransferase family 1 member A10)
- UGT1A7 (UDP glucuronosyltransferase family 1 member A7)
- UGT1A8 (UDP glucuronosyltransferase family 1 member A8)
- UGT1A9 (UDP glucuronosyltransferase family 1 member A9)
